Gene list: PMC9035872-DataSheet 2.xlsx-MET V PRI-MET Vs PRI Cut-Off Padj 0 05 MET
Species: Homo sapiens
Database: Enrichr library Rummagene kinases
Study: PMC9035872
Set type: gene sets mined from supplementary tables of open-access papers
Resource: https://rummagene.com/

Genes (12):
VEGFA PTK2B FLT1 ILK RHOA TIMP1 TFPI2 FNDC3A ANGPTL4 SPHK2 HOXA7 ITGA5
